ZSCAN5A
Homo sapiens, miEAA, TransmiR Transcription factors precursor

microRNAs (2):
- hsa-mir-3648-2
- hsa-mir-10396a
